# Severe recurrent varicella

Organism: Homo sapiens
Source: Human Phenotype Ontology gene annotations

Genes with this phenotype in their diseases (2):
- ARHGEF1 (Rho guanine nucleotide exchange factor 1): immunodeficiency 62 (OMIM:618459, 2/2)
- IL2RG (interleukin 2 receptor subunit gamma): T-B+NK- severe combined immunodeficiency due to gamma chain deficiency (ORPHA:276, occasional)

Identifier: HP:0005428
Parent terms: is a Recurrent viral infections
